Organism: Homo sapiens
Source: Rat Genome Database disease ontology annotations
Evidence codes: EXP inferred from experiment; IAGP association of genotype and phenotype; ISO sequence orthology

Genes annotated directly (17):
- ADA (adenosine deaminase): EXP from CTD PMID:2502780
- ADCYAP1 (adenylate cyclase activating polypeptide 1): EXP from CTD PMID:8637627
- ADIPOQ (adiponectin, C1Q and collagen domain containing): EXP from CTD PMID:12860835
- ADRB1 (adrenoceptor beta 1): EXP from CTD PMID:17345787
- AGT (angiotensinogen): EXP from CTD PMID:15815331
- BDKRB2 (bradykinin receptor B2): EXP from CTD PMID:11837250
- CAT (catalase): EXP from CTD PMID:10792963
- CNR2 (cannabinoid receptor 2): EXP from CTD PMID:27611972
- EGLN1 (egl-9 family hypoxia inducible factor 1): ISO PMID:18096761
- HRH3 (histamine receptor H3): ISO PMID:15381834
- IL1B (interleukin 1 beta): EXP from CTD PMID:8846404
- KNG1 (kininogen 1): EXP from CTD PMID:11837250
- LIPC (lipase C, hepatic type): EXP from CTD PMID:16330034
- NOS2 (nitric oxide synthase 2): EXP from CTD PMID:12646421
- NOS3 (nitric oxide synthase 3): IAGP PMID:11668050
- PTGS2 (prostaglandin-endoperoxide synthase 2): EXP from CTD PMID:11820457
- TAC1 (tachykinin precursor 1): EXP from CTD PMID:10564113

Disease: Hyperemia
The presence of an increased amount of blood in a body part or an organ leading to congestion or engorgement of blood vessels. Hyperemia can be due to increase of blood flow into the area (active or arterial), or due to obstruction of outflow of blood from the area (passive or venous).
Identifier: DOID:9009039
Synonyms: Active Hyperemia; Arterial Hyperemia; Hyperemias; Passive Hyperemia; Reactive Hyperemia; Reactive Hyperemias
Parent terms: is a vascular disease
